Y-linked deafness 2
Xenopus tropicalis, Alliance of Genome Resources disease annotations

A Y-linked deafness characterized by male-limited bilateral progressive sensorineural hearing loss of variable severity, with onset in the third to fifth decades of life that has material basis in mutation in the TBL1Y gene on chromosome Yp11.2.

Identifier: DOID:0111758
Synonyms: DFNY2; TBL1Y-RELATED CONDITION
Parent terms: is a Y-linked deafness
Evidence codes: IEA electronic annotation

Associated genes (1):
- tbl1x (transducin beta like 1 X-linked): implicated via orthology, IEA based on TBL1Y (Hsa)
